TG(20:0/22:5(4Z,7Z,10Z,13Z,16Z)/20:3n6)
Homo sapiens, Harmonizome dataset HMDB Metabolites of Enzymes

Link: http://www.hmdb.ca/metabolites/HMDB46063
Set type: metabolite
Association: protein-metabolite associations by manual literature curation
Measurement: association by literature curation

Genes (34):
APOA1, APOA4, APOA5, APOB, APOC3, APOE, CD36, CEL, CES1, CETP, CPT1A, CPT1B, CPT2, DGAT1, DGAT2, LIPA, LIPC, LIPE, LIPF, LIPG, LPL, MGLL, MOGAT1, MOGAT2, MOGAT3,
MTTP, P4HB, PLB1, PNLIP, PNLIPRP1, PNLIPRP2, PNPLA3, PNPLA4, SLC27A1
